GO term: COPII vesicle coat
Species: Aspergillus nidulans FGSC A4
Database: Gene Ontology annotations
Description: One of two multimeric complexes that forms a membrane vesicle coat. COPII is best characterized in S. cerevisiae, where the subunits are called Sar1p, Sec13p, Sec31p, Sec23p, and Sec24p. Vesicles with COPII coats are found associated with endoplasmic reticulum (ER) membranes at steady state.
Identifier: GO:0030127
Parent terms: is a vesicle coat; part of ER to Golgi transport vesicle membrane
Aspect: cellular component
Evidence codes: IBA biological aspect of ancestor; IEA electronic annotation

Genes annotated directly (1):
- sec31 (protein sec31): part of, IBA

Genes annotated directly: part of, IBA; IEA (5):
- ANIA_03080 (Sec23/Sec24 family protein)
- sar1 (Arf family GTPase sarA)
- sec13 (GTPase-activating protein SEC13)
- sec23 (GTPase-activating protein SEC23)
- sec24
